dilated cardiomyopathy 2F
Danio rerio, Alliance of Genome Resources disease annotations

A dilated cardiomyopathy that is characterized by refractory ventricular arrhythmias and severe heart failure and that has material basis in homozygous mutation in the BAG5 gene on chromosome 14q32.

Identifier: DOID:0081162
Synonyms: CMD2F
Parent terms: is a autosomal recessive disease; is a dilated cardiomyopathy
Evidence codes: IEA electronic annotation

Associated genes (1):
- bag5 (BAG cochaperone 5): implicated via orthology, IEA based on BAG5 (Hsa), Bag5 (Mmu)
